# frmd3

Organism: Homo sapiens
Source: Harmonizome dataset GeneRIF Biological Term Annotations
Set type: biological term
Association: gene-biological term associations from literature-supported statements describing functions of genes
Measurement: association by literature curation

FERM domain containing 3. The protein encoded by this gene is a single pass membrane protein primarily found in ovaries. A similar protein in erythrocytes helps determine the shape of red blood cells, but the function of the encoded protein has not been determined. There is some evidence that this is a tumor suppressor gene, and there is also evidence linking defects in this gene to susceptibility to diabetic nephropathy in type 1 diabetes. Several transcript variants encoding different isoforms have been found for this gene. [provided by RefSeq, Oct 2011] (NCBI Entrez Gene Database, 257019)

Genes (3):
APOL1 FRMD3 MYH9
